# mitotic G2/M transition checkpoint

Organism: Danio rerio
Source: ZFIN single-gene phenotypes, by affected structure or process
Aspect: biological process

A cell cycle checkpoint that detects and negatively regulates progression from G2 to M phase as part of a mitotic cell cycle.

Genes whose perturbation gives this phenotype (1):
- cdc6 (cell division cycle 6 homolog (S. cerevisiae)): (decreased occurrence) cdc6<tsu4305/tsu4305> ZDB-PUB-171007-1

Identifier: GO:0044818
Parent terms: is a mitotic cell cycle checkpoint signaling; is a negative regulation of G2/M transition of mitotic cell cycle
